Organism: Homo sapiens
Source: Enrichr library Jensen COMPARTMENTS
Set type: proteins located in a subcellular compartment
Resource: http://compartments.jensenlab.org/

Genes (131):
- AKAP5 (A-kinase anchoring protein 5)
- AKT1 (AKT serine/threonine kinase 1)
- AMIGO2 (adhesion molecule with Ig like domain 2)
- ANGPTL2 (angiopoietin like 2)
- ATP2A2 (ATPase sarcoplasmic/endoplasmic reticulum Ca2+ transporting 2)
- ATP2C1 (ATPase secretory pathway Ca2+ transporting 1)
- ATP6V1C1 (ATPase H+ transporting V1 subunit C1)
- ATP6V1C2 (ATPase H+ transporting V1 subunit C2)
- BAD (BCL2 associated agonist of cell death)
- BCAT1 (branched chain amino acid transaminase 1)
- BCCIP (BRCA2 and CDKN1A interacting protein)
- BLVRB (biliverdin reductase B)
- CABIN1 (calcineurin binding protein 1)
- CACNA1C (calcium voltage-gated channel subunit alpha1 C)
- CALM2 (calmodulin 2)
- CALM3 (calmodulin 3)
- CALR (calreticulin)
- CAV3 (caveolin 3)
- CBLN1 (cerebellin 1 precursor)
- CCNG2 (cyclin G2)
- CDK5 (cyclin dependent kinase 5)
- CEBPD (CCAAT enhancer binding protein delta)
- CFL1 (cofilin 1)
- CHP1 (calcineurin like EF-hand protein 1)
- CHRDL2 (chordin like 2)
- CISD2 (CDGSH iron sulfur domain 2)
- CLCN6 (Cl-/H+ antiporter 6)
- CREB1 (cAMP responsive element binding protein 1)
- CRTC1 (CREB regulated transcription coactivator 1)
- CRTC2 (CREB regulated transcription coactivator 2)
- CTSK (cathepsin K)
- CTSL (cathepsin L)
- CYCS (cytochrome c, somatic)
- DCAF6 (DDB1 and CUL4 associated factor 6)
- DCSTAMP (dendrocyte expressed seven transmembrane protein)
- DDAH1 (dimethylarginine dimethylaminohydrolase 1)
- DDT (D-dopachrome tautomerase)
- DNAJB6 (DnaJ heat shock protein family (Hsp40) member B6)
- DNASE1L3 (deoxyribonuclease 1L3)
- DNM1L (dynamin 1L)
- DNM3 (dynamin 3)
- EIF2AK4 (eukaryotic translation initiation factor 2 alpha kinase 4)
- EVL (Enah/Vasp-like)
- FASLG (Fas ligand)
- FKBP1A (FKBP prolyl isomerase 1A)
- FKBP1B (FKBP prolyl isomerase 1B)
- FKBP1C (FKBP prolyl isomerase family member 1C)
- FKBP8 (FKBP prolyl isomerase 8)
- GAP43 (growth associated protein 43)
- GIMAP5 (GTPase, IMAP family member 5)
- GMFB (glia maturation factor beta)
- GSTA2 (glutathione S-transferase alpha 2)
- GUF1 (GTP binding elongation factor GUF1)
- HNRNPA2B1 (heterogeneous nuclear ribonucleoprotein A2/B1)
- HOMER2 (homer scaffold protein 2)
- HSA-MIR-23A-3P
- IGF1R (insulin like growth factor 1 receptor)
- IL2 (interleukin 2)
- ITPR1 (inositol 1,4,5-trisphosphate receptor type 1)
- KCNA4 (potassium voltage-gated channel subfamily A member 4)
- KCNA5 (potassium voltage-gated channel subfamily A member 5)
- KCNIP2 (potassium voltage-gated channel interacting protein 2)
- KCNK1 (potassium two pore domain channel subfamily K member 1)
- KCNK10 (potassium two pore domain channel subfamily K member 10)
- KCNK5 (potassium two pore domain channel subfamily K member 5)
- KIF1C (kinesin family member 1C)
- KSR2 (kinase suppressor of ras 2)
- MARK2 (microtubule affinity regulating kinase 2)
- MCOLN1 (mucolipin TRP cation channel 1)
- MEF2A (myocyte enhancer factor 2A)
- MEF2C (myocyte enhancer factor 2C)
- MIEF1 (mitochondrial elongation factor 1)
- MMP16 (matrix metallopeptidase 16)
- MT1A (metallothionein 1A)
- MTOR (mechanistic target of rapamycin kinase)
- MTPN (myotrophin)
- MYH4 (myosin heavy chain 4)
- MYOZ1 (myozenin 1)
- MYOZ2 (myozenin 2)
- MYOZ3 (myozenin 3)
- NABP2 (nucleic acid binding protein 2)
- NCALD (neurocalcin delta)
- NDUFS3 (NADH:ubiquinone oxidoreductase core subunit S3)
- NDUFV2 (NADH:ubiquinone oxidoreductase core subunit V2)
- NFAT5 (nuclear factor of activated T cells 5)
- NFATC1 (nuclear factor of activated T cells 1)
- NFATC2 (nuclear factor of activated T cells 2)
- NFATC3 (nuclear factor of activated T cells 3)
- NFATC4 (nuclear factor of activated T cells 4)
- NFKBIB (NFKB inhibitor beta)
- NT5C1A (5'-nucleotidase, cytosolic IA)
- ORAI3 (ORAI calcium release-activated calcium modulator 3)
- ORM1 (orosomucoid 1)
- ORM2 (orosomucoid 2)
- OSCAR (osteoclast associated Ig-like receptor)
- PLA2R1 (phospholipase A2 receptor 1)
- PLCG2 (phospholipase C gamma 2)
- PLEKHF1 (pleckstrin homology and FYVE domain containing 1)
- PPARGC1A (PPARG coactivator 1 alpha)
- PPIA (peptidylprolyl isomerase A)
- PPIF (peptidylprolyl isomerase F)
- PPP3CA (protein phosphatase 3 catalytic subunit alpha)
- PPP3CB (protein phosphatase 3 catalytic subunit beta)
- PPP3R1 (protein phosphatase 3 regulatory subunit B, alpha)
- PSTPIP1 (proline-serine-threonine phosphatase interacting protein 1)
- RAB11B (RAB11B, member RAS oncogene family)
- RCAN1 (regulator of calcineurin 1)
- REL (REL proto-oncogene, NF-kB subunit)
- RRAGC (Ras related GTP binding C)
- RYR1 (ryanodine receptor 1)
- RYR2 (ryanodine receptor 2)
- SIK1 (salt inducible kinase 1)
- SLC10A7 (solute carrier family 10 member 7)
- SLC2A4 (solute carrier family 2 member 4)
- SLC9A1 (solute carrier family 9 member A1)
- SNF8 (SNF8 subunit of ESCRT-II)
- SRSF6 (serine and arginine rich splicing factor 6)
- SSH1 (slingshot protein phosphatase 1)
- STIM1 (stromal interaction molecule 1)
- STK25 (serine/threonine kinase 25)
- TCAP (titin-cap)
- TESC (tescalcin)
- TFEB (transcription factor EB)
- THRA (thyroid hormone receptor alpha)
- TMEM203 (transmembrane protein 203)
- TRPC1 (transient receptor potential cation channel subfamily C member 1)
- UTS2R (urotensin 2 receptor)
- VCX (variable charge X-linked)
- VPS25 (vacuolar protein sorting 25 homolog)
- VPS36 (vacuolar protein sorting 36 homolog)
- XK (X-linked Kx blood group antigen, Kell and VPS13A binding protein)

Set: Calcineurin complex
